Disease: strabismus
Species: Caenorhabditis elegans
Database: Alliance of Genome Resources disease annotations
Description: A hyperopia that is characterized by eyes that do not properly align with each other when looking at an object.
Identifier: DOID:540
Synonyms: Comitant Strabismus; Convergent Comitant Strabismus; Noncomitant Strabismus; Phoria; phorias; squint
Parent terms: is a ocular motility disease; is a hyperopia
Child terms with annotated genes: Duane retraction syndrome (4)
Evidence codes: IEA electronic annotation

Associated genes (1):
- dbl-1 (Protein dbl-1): marker via orthology, IEA based on BMP4 (Hsa)

Further genes annotated to more specific terms (4):
- maf-1 (Neural retina-specific leucine zipper protein)
- chin-1 (Chimerin 2)
- sem-4 (Spalt-like protein sem-4)
- pes-1 (Forkhead box protein pes-1)
